PMC11033252__F6
Homo sapiens, Harmonizome dataset PFOCR Pathway Figure Associations 2024

Mechanisms of human NLRP6 inflammasome activation (Pathway Figure Optical Character Recognition, )

Study: PMC11033252
Link: https://pfocr.wikipathways.org/figures/PMC11033252__F6.html
Set type: pathway
Association: protein-pathway associations extracted from figures in published literature
Measurement: association by literature curation

Genes (7):
TLR4 TNF LTA GSDMD NLRP3 CASP1 NLRP6
